Gene list: MP_ABNORMAL_THYMUS_MEDULLA_MORPHOLOGY
Species: Mus musculus
Database: MSigDB 2026.2.Mm, Mammalian Phenotype Ontology
Description: any structural anomaly of the inner area of thymus lobules
Exact source: MP:0002375

Members (34):
AA467197, Aire, Atcay, Bcl11b, Cacybp, Ccl21a, Ccr7, Cd247, Csf1, Dnajc11, Fas, Foxn1, Hivep2, Ikzf1, Itpkb, Jag2, Jak3, Lrfn2, Lrrc8a, Lta, Ltbr, Map3k14, Pip, Rag2, Rassf5,
Relb, Runx1, Sgpl1, Ten1, Tespa1, Themis, Tnfsf11, Twist2, Zfp36
